GO term: lipoprotein lipase activity
Species: Xenopus tropicalis
Database: Gene Ontology annotations
Description: Catalysis of the reaction: triacylglycerol + H2O = diacylglycerol + a carboxylate, where the triacylglycerol is part of a lipoprotein. May also hydrolyze diacylglycerol and phospholipids present in lipoproteins.
Identifier: GO:0004465
Parent terms: is a triacylglycerol lipase activity
Aspect: molecular function
Evidence codes: IBA biological aspect of ancestor; IEA electronic annotation

Genes annotated directly (2):
- lipg (lipase, endothelial): enables, IEA; IBA
- lpl (lipoprotein lipase): enables, IEA; IBA

Genes annotated directly: enables, IBA (12):
lipc, pnliprp3, LOC100487482, LOC100488279, pnliprp2, LOC100486017, LOC100489174, dagla, pnliprp1, pnlip, LOC100486161, LOC394967
